Organism: Homo sapiens
Source: Enrichr library ARCHS4 TFs Coexp
Set type: genes whose expression correlates most with the named gene across public RNA-seq samples
Resource: http://amp.pharm.mssm.edu/archs4

Genes (299):
ABCA9, AC000095.12, AC005077.14, AC009299.4, AC026150.6, AC073333.1, AC079248.1, AC079753.4, AC130709.1, ACKR2, ACKR5, ACOT11, ACTL7B, ACTRT2, ADAM32, ADAMTSL3, ADAP1, ADGRF2P, AGO2, AKR1B15, AL023806.1, AL121578.7, AL136097.1, ALPK1, ANKMY1,
ANKRD20A19P, ANKRD36BP2, ARL10, ARL17A, ASB3, ASTN2, ATP9B, ATXN3, BLOC1S6, BORCS8, BTBD19, C20orf141, C20orf173, C2CD3, C4orf36, C9orf152, CACNA1A, CACNA1D, CARD10, CCDC122, CCDC125, CCDC144A, CCDC169, CCDC185, CCDC187,
CCDC188, CDKL5, CFAP144P1, CFAP69, CFAP92, CLEC2B, CLN5, CMSS1, CNKSR3, CSMD1, CSTPP1, CTB-134H23.2, CYB5R4, CYB5R5, CYP11B1, CYP3A5, CYSLTR1, DLGAP3, DNAJB8, DNM1P51, DRICH1, EFCAB12, ELOA2, ELOA3P, EPB41L4A,
ERVW-1, EVX1, EVX2, FAM153B, FAM169BP, FAM187B, FAM228B, FAM238B, FAM241A, FAM27E2, FAM27E3, FAM9A, FBXO15, FLRT2, FNDC8, FRK, FSIP2, FTO, GADL1, GARIN3, GARIN4, GARIN5B, GARIN6, GNRHR2, GOLGA2P6,
GOLGA2P9, GOLGA6C, GOLGA6D, GOLGA6L10, GOLGA6L17P, GOLGA6L2, GOLGA6L22, GOLGA6L3P, GOLGA6L5P, GOLGA6L6, GOLGA6L7, GRM2, GTF2IP12, GTF2IP13, GTF2IP20, H1-7, H1-9P, HELB, HLA-DQA1, HLA-F, HLA-V, HNRNPA1P54, HOMER2P1, HOMER2P2, HOOK3,
HOXB13, HTN1, IGSF9, INO80C, INTU, KCNB1, KCNE4, KCNJ5, KCNJ6, KCNK6, KCNV1, KDELR1, KIAA1328, KRT26, KSR2, KYNU, LELP1, LINC02898, LPIN1, LRAT, LRRC37A4P, MAB21L3, MC2R, MCF2L2, MECOM,
MEX3B, MIPOL1, MORC4, MTRFR, MYH7B, MYLK3, MYORG, NADSYN1, NAV3, NDP, NEDD4, NEUROD2, NOPCHAP1, NPIPB4, NPIPB6, NRN1, NSUN4, NUMBL, NUPR1, ODF2L, OLA1P3, OR2H1, OR7E101P, OTOG, P4HA2,
PARP11, PARP15, PCDHA4, PCSK4, PCSK5, PDE10A, PDP2, PEAK1, PGM5P2, PGPEP1, PIPSL, PLCXD3, POTEC, POU2AF1, PPIAL4G, PRM3, PRR30, RASEF, RBM47, RBMS3, RERE, REXO1L1P, RNF151, RNFT2, RP11-100G15.12,
RP11-1023L17.2, RP11-104H15.12, RP11-114H24.2, RP11-124L9.2, RP11-1379J22.7, RP11-216M21.1, RP11-244K5.6, RP11-24M17.5, RP11-274B21.2, RP11-384K6.6, RP11-402G3.5, RP11-404K5.2, RP11-434D2.9, RP11-452D2.2, RP11-455G16.1, RP11-457D20.2, RP11-47I22.4, RP11-483E23.2, RP11-536C10.3, RP11-566K19.5, RP11-578F21.4, RP11-613H2.1, RP11-726G1.1, RP11-727F15.14, RP11-749H20.3,
RP11-814E24.1, RP11-822E23.6, RP11-823P9.3, RP11-844G16.1, RP11-848G14.5, RP11-974F13.5, RPAP2, RPS6KA6, SCLY, SDK1, SEPTIN7P2, SFT2D2, SHANK1, SHISA9, SHISAL2A, SLC44A3-AS1, SLC4A5, SLC6A10P, SLFNL1, SMG1P7, SMKR1, SPACA4, SPATA3, SPATA31A1, SPATA31C1,
SPATA31E1, SPATA31F1, SPATA31F2P, SPATA32, SPATA6L, SPDYE10, SPEM1, SPEM2, SPPL2C, SRD5A1, STARD9, STK33, SULT1B1, SZT2, TARM1, TBC1D28, TBC1D29P, TBC1D3G, TCAF2, TEX101, TEX35, TEX9, TMCO5A, TMCO5B, TMEM182,
TMEM191A, TMEM191B, TMEM191C, TMEM212, TMEM78, TNP1, TNP2, TPH2, TRIM17, TSKS, TSSK2, TTC34, TTC7B, TTLL8, UNC80, USP6, WDPCP, WFDC1, WTIP, ZC3H11D, ZNF562, ZNF66, ZNF670-ZNF695, ZSWIM9

Gene set: ZNF585B human tf ARCHS4 coexpression
